Set: GALP
Species: Homo sapiens
Database: Harmonizome dataset Guide to Pharmacology Protein Ligands of Receptors
Description: galanin-like peptide. This gene encodes a member of the galanin family of neuropeptides. The encoded protein binds galanin receptors 1, 2 and 3 with the highest affinity for galanin receptor 3 and has been implicated in biological processes involving the central nervous system including hypothalamic regulation of metabolism and reproduction. A peptide encoded by a splice variant of this gene, termed alarin, has vasoactive properties, displays antimicrobial activity against E. coli, and may serve as a marker for neuroblastic tumors.[provided by RefSeq, Nov 2014] (NCBI Entrez Gene Database, 85569)
Link: http://www.guidetopharmacology.org/GRAC/LigandDisplayForward?ligandId=85569
Set type: ligand (protein)
Association: receptor-ligand (protein) associations by expert curation
Measurement: association by literature curation

Genes (3):
GALR2, GALR3, GALR1
